Organism: Homo sapiens
Source: Harmonizome dataset Pathway Commons Protein-Protein Interactions
Set type: interacting protein
Association: protein-protein associations from low-throughput or high-throughput protein-protein interaction data
Measurement: association by data aggregation

Genes (26):
- AKT1 (AKT serine/threonine kinase 1)
- BLNK (B cell linker)
- BTK (Bruton tyrosine kinase)
- CD2BP2 (CD2 cytoplasmic tail binding protein 2)
- CD79A (CD79a molecule)
- CD79B (CD79b molecule)
- CD81 (CD81 molecule)
- CUL3 (cullin 3)
- EIF4A2 (eukaryotic translation initiation factor 4A2)
- IGSF8 (immunoglobulin superfamily member 8)
- ITK (IL2 inducible T cell kinase)
- LAMTOR3 (late endosomal/lysosomal adaptor, MAPK and MTOR activator 3)
- LYN (LYN proto-oncogene, Src family tyrosine kinase)
- PLCG1 (phospholipase C gamma 1)
- PLCG2 (phospholipase C gamma 2)
- PPP1CA (protein phosphatase 1 catalytic subunit alpha)
- PRKCA (protein kinase C alpha)
- PRKCB (protein kinase C beta)
- PRKCD (protein kinase C delta)
- PRKCE (protein kinase C epsilon)
- PRKCG (protein kinase C gamma)
- PRKD1 (protein kinase D1)
- RGS2 (regulator of G protein signaling 2)
- SNRPN (small nuclear ribonucleoprotein polypeptide N)
- SYK (spleen associated tyrosine kinase)
- UBC (ubiquitin C)

Gene list: IBTK
inhibitor of Bruton agammaglobulinemia tyrosine kinase. Bruton tyrosine kinase (BTK) is a protein tyrosine kinase that is expressed in B cells, macrophages, and neutrophils. The protein encoded by this gene binds to BTK and downregulates BTK's kinase activity. In addition, the encoded protein disrupts BTK-mediated calcium mobilization and negatively regulates the activation of nuclear factor-kappa-B-driven transcription. This gene has a pseudogene on chromosome 18. Alternative splicing results in multiple transcript variants encoding distinct isoforms. [provided by RefSeq, Jul 2014] (NCBI Entrez Gene Database, 25998)
Link: http://www.ncbi.nlm.nih.gov/gene/25998
